Organism: Homo sapiens
Source: miEAA, NPInter mature

microRNAs (211):
hsa-miR-493-5p, hsa-miR-5197-3p, hsa-miR-4289, hsa-miR-7-2-3p, hsa-miR-3943, hsa-miR-410-3p, hsa-miR-501-3p, hsa-miR-3074-3p, hsa-miR-4672, hsa-miR-369-3p, hsa-miR-4306, hsa-miR-664a-3p, hsa-miR-6507-3p, hsa-miR-299-3p, hsa-miR-502-5p, hsa-miR-300, hsa-miR-196b-3p, hsa-miR-200c-3p, hsa-miR-449a, hsa-miR-6088, hsa-miR-1243, hsa-miR-202-3p, hsa-miR-758-3p, hsa-miR-340-5p, hsa-miR-339-5p,
hsa-miR-106a-3p, hsa-miR-142-3p, hsa-miR-5688, hsa-miR-1185-2-3p, hsa-miR-449b-3p, hsa-miR-129-5p, hsa-miR-485-3p, hsa-miR-3941, hsa-miR-454-3p, hsa-miR-4770, hsa-miR-216a-3p, hsa-miR-145-3p, hsa-miR-30b-3p, hsa-miR-5698, hsa-miR-301a-3p, hsa-miR-4262, hsa-miR-3163, hsa-miR-3185, hsa-miR-106b-3p, hsa-miR-103a-2-5p, hsa-miR-151a-3p, hsa-miR-4753-3p, hsa-miR-5007-5p, hsa-miR-143-3p, hsa-miR-378e,
hsa-miR-3145-3p, hsa-miR-346, hsa-miR-3146, hsa-miR-4735-5p, hsa-miR-4729, hsa-miR-4789-3p, hsa-miR-3679-3p, hsa-miR-503-3p, hsa-miR-4758-3p, hsa-miR-4659a-3p, hsa-miR-96-5p, hsa-miR-205-5p, hsa-miR-218-1-3p, hsa-miR-204-3p, hsa-miR-4524a-3p, hsa-miR-5195-3p, hsa-miR-3160-5p, hsa-miR-548at-5p, hsa-miR-1285-5p, hsa-miR-195-3p, hsa-miR-301b-3p, hsa-miR-376c-3p, hsa-miR-381-3p, hsa-miR-217-5p, hsa-miR-154-3p,
hsa-miR-425-5p, hsa-miR-30d-3p, hsa-miR-18b-5p, hsa-miR-181b-3p, hsa-miR-30e-3p, hsa-miR-361-3p, hsa-miR-532-3p, hsa-miR-424-5p, hsa-miR-93-3p, hsa-miR-211-3p, hsa-miR-367-3p, hsa-miR-219a-5p, hsa-miR-1251-5p, hsa-miR-5190, hsa-miR-338-3p, hsa-miR-188-3p, hsa-miR-4540, hsa-miR-382-5p, hsa-miR-5011-3p, hsa-miR-5189-5p, hsa-miR-409-5p, hsa-miR-4782-5p, hsa-miR-3187-5p, hsa-miR-378i, hsa-miR-28-3p,
hsa-miR-5583-3p, hsa-miR-4659b-3p, hsa-miR-185-3p, hsa-miR-892c-3p, hsa-miR-877-3p, hsa-miR-539-3p, hsa-miR-487a-3p, hsa-miR-212-5p, hsa-miR-497-3p, hsa-miR-3910, hsa-miR-23c, hsa-miR-379-3p, hsa-miR-599, hsa-miR-561-3p, hsa-miR-3945, hsa-miR-4644, hsa-miR-378b, hsa-miR-199a-5p, hsa-miR-378f, hsa-miR-4667-3p, hsa-miR-4458, hsa-miR-33b-3p, hsa-miR-374a-3p, hsa-miR-4778-3p, hsa-miR-335-3p,
hsa-miR-3129-5p, hsa-miR-520d-5p, hsa-miR-200b-5p, hsa-miR-6511a-3p, hsa-miR-4781-3p, hsa-miR-132-3p, hsa-miR-3978, hsa-miR-33a-3p, hsa-miR-16-1-3p, hsa-miR-548ah-3p, hsa-miR-6866-3p, hsa-miR-491-3p, hsa-miR-1185-1-3p, hsa-miR-3609, hsa-miR-370-3p, hsa-miR-6835-3p, hsa-miR-135b-5p, hsa-miR-624-5p, hsa-miR-373-3p, hsa-miR-378d, hsa-miR-545-3p, hsa-miR-330-3p, hsa-miR-3613-3p, hsa-miR-141-3p, hsa-miR-1271-3p,
hsa-miR-4471, hsa-miR-488-3p, hsa-miR-20b-3p, hsa-miR-182-3p, hsa-miR-155-3p, hsa-miR-1277-5p, hsa-miR-495-3p, hsa-miR-668-3p, hsa-miR-4464, hsa-miR-378h, hsa-miR-18a-3p, hsa-miR-371a-3p, hsa-miR-3167, hsa-miR-1233-5p, hsa-miR-186-3p, hsa-miR-5590-3p, hsa-miR-422a, hsa-miR-221-3p, hsa-miR-4473, hsa-miR-939-3p, hsa-miR-526b-3p, hsa-miR-378a-5p, hsa-miR-10b-3p, hsa-miR-15b-5p, hsa-miR-429,
hsa-miR-4776-5p, hsa-miR-3184-3p, hsa-miR-4491, hsa-miR-642a-5p, hsa-miR-3666, hsa-miR-4676-3p, hsa-miR-342-3p, hsa-miR-23b-3p, hsa-miR-4500, hsa-miR-384, hsa-miR-374b-3p, hsa-miR-1304-3p, hsa-miR-149-3p, hsa-miR-10a-3p, hsa-miR-4695-3p, hsa-miR-543, hsa-miR-5191, hsa-miR-542-3p, hsa-miR-4700-3p, hsa-miR-5684, hsa-miR-199b-5p, hsa-miR-5001-3p, hsa-miR-770-5p, hsa-miR-22-3p, hsa-miR-4755-3p,
hsa-miR-3681-3p, hsa-miR-423-5p, hsa-miR-302d-3p, hsa-miR-613, hsa-miR-548au-3p, hsa-miR-144-3p, hsa-miR-455-3p, hsa-miR-452-3p, hsa-miR-557, hsa-miR-519d-3p, hsa-miR-378c

microRNA set: RP6-24A23.7
